microRNA set: OGDHL
Species: Homo sapiens
Database: miEAA, miRTarBase mature

microRNAs (2):
- hsa-miR-335-5p
- hsa-miR-130b-5p
